Organism: Saccharomyces cerevisiae S288C
Source: Alliance of Genome Resources disease annotations
Evidence codes: IEA electronic annotation

Associated genes (1):
- PRP8 (U4/U6-U5 snRNP complex subunit PRP8): implicated via orthology, IEA based on PRPF8 (Hsa), Prp8 (Dme), Prpf8 (Mmu), prp-8 (Cel)

Disease: retinitis pigmentosa 13
A retinitis pigmentosa that has material basis in mutations in the PRPF8 gene on chromosome 17p13.3.
Identifier: DOID:0110403
Synonyms: PRPF8-RELATED CONDITION; PRPF8-RELATED DISORDER; RP13
Parent terms: is a autosomal dominant disease; is a retinitis pigmentosa
